skin (part 4 of 6)
Mus musculus, Alliance of Genome Resources curated wild-type expression

Identifier: EMAPA:17525
Parent terms: is a organ; part of integumental system
Child terms with annotated genes: cervical sinus (1); dermis (324); epidermis (719); vibrissa (2127); hair (1025); hair follicle (1476); brown fat (647); limb skin (151); skin gland (57); skin muscle (5); sweat gland (8); back skin (221); tail skin (5); head skin (66); mystacial pad (2140); trunk skin (17); epidermal-dermal junction (3); dermo-epidermal junction (2)
Aspect: anatomical structure
Further genes annotated only to more specific terms: 1364

Genes expressed here, continued:
- Lmnb1: (TS28, RT-PCR)
- Lmo1: (TS22, RNA in situ) PMID:14681479; (TS28, RT-PCR) PMID:2052354
- Lmo2: (TS22, RNA in situ) PMID:14681479
- Lmo4 (LIM domain only 4): (TS27, northern) PMID:10512198; (TS28, northern) PMID:10512198
- Loricrin: (TS26, northern) PMID:10431239; (TS26, northern) PMID:9665399; 17 more
- Lox: (TS21, RNA in situ) PMID:12524683
- Loxl4: (TS28, knock-in reporter) PMID:24194600
- Lpar1: (TS28, RT-PCR); (TS28, knock-in reporter) PMID:24194600
- Lpar5: (TS28, northern) PMID:16774927
- Lpar6: (TS28, knock-in reporter) PMID:24194600
- Lpcat1: (TS28, knock-in reporter) PMID:24194600
- Lpin3: (TS28, knock-in reporter) PMID:24194600
- Lpl: (TS22, RNA in situ) PMID:14681479
- Lpp: (TS28, knock-in reporter) PMID:24194600
- Lrat: (TS28, knock-in reporter) PMID:24194600
- Lrch1: (TS28, knock-in reporter) PMID:24194600
- Lrfn2: (TS28, knock-in reporter) PMID:24194600
- Lrig1: (TS22, RNA in situ) PMID:14681479
- Lrp1: (TS23, RNA in situ) PMID:7514554; (TS28, knock-in reporter) PMID:24194600
- Lrp5 (low density lipoprotein receptor-related protein 5): (TS28, RT-PCR); (TS22, RNA in situ) PMID:14681479; 1 more
- Lrp6 (low density lipoprotein receptor-related protein 6): (TS22, RNA in situ) PMID:14681479; (TS23, RNA in situ) PMID:21267068
- Lrrc15: (TS28, knock-in reporter) PMID:24194600
- Lrrc3: (TS28, RT-PCR) PMID:12466854; (TS22, RNA in situ) PMID:14681479
- Lrrc32: (TS22, RNA in situ) PMID:8840187
- Lrrc49: (TS28, knock-in reporter) PMID:24194600
- Lrrc8a: (TS28, knock-in reporter) PMID:24194600
- Lrrcc1: (TS28, knock-in reporter) PMID:24194600
- Lrrfip1: (TS28, knock-in reporter) PMID:24194600
- Lrrk1: (TS28, knock-in reporter) PMID:24194600
- Lsamp: (TS22, RNA in situ) PMID:14681479
- Lss (lanosterol synthase): (TS22, RNA in situ) PMID:12466854; (TS22, RNA in situ) PMID:14681479; 2 more
- Lta4h: (TS22, RNA in situ) PMID:14681479
- Ltb: (TS26, RNA in situ) PMID:7846035; (TS27, RNA in situ) PMID:7846035
- Ltbp3: (TS21, RNA in situ) PMID:7730318; (TS24, RNA in situ) PMID:7730318
- Ltbr (lymphotoxin B receptor): (TS28, RT-PCR)
- Ltn1 (listerin E3 ubiquitin protein ligase 1): (TS28, RT-PCR) PMID:12466854
- Lum: (TS28, knock-in reporter) PMID:24194600
- Lvrn: (TS28, RT-PCR) PMID:30745494
- Ly6e: (TS28, RT-PCR) PMID:28679758
- Ly96 (lymphocyte antigen 96): (TS28, northern) PMID:10891475
- Lyn: (TS28, RT-PCR)
- Lynx1: (TS22, RNA in situ) PMID:14681479
- Lypd1: (TS24, RT-PCR) PMID:36963497; (TS23, RNA in situ) PMID:21267068
- Lypd3: (TS28, immunohistochemistry) PMID:21339181; (TS28, knock-in reporter) PMID:24194600
- Lypd6b: (TS28, knock-in reporter) PMID:24194600
- Lyve1: (TS20, immunohistochemistry) PMID:17438136
- Lztr1: (TS22, RNA in situ) PMID:14681479
- M6pr (mannose-6-phosphate receptor, cation dependent): (TS23, RNA in situ) PMID:1319896
- Macf1: (TS28, northern) PMID:8954775
- Macir: (TS28, knock-in reporter) PMID:24194600
- Macrod2: (TS28, RT-PCR) PMID:30619475
- Macroh2a1: (TS22, RNA in situ) PMID:14681479
- Maf: (TS27, northern) PMID:12381733
- Mafb (MAF bZIP transcription factor B): (TS22, RT-PCR) PMID:19164599; (TS28, RT-PCR) PMID:19164599
- Mafg: (TS22, RNA in situ) PMID:14681479
- Mag: (TS28, RT-PCR)
- Mageh1: (TS22, RNA in situ) PMID:14681479
- Magel2: (TS22, RNA in situ) PMID:27436578
- Man1a: (TS22, RNA in situ) PMID:14681479; (TS28, northern) PMID:17121831
- Man1a2 (mannosidase, alpha, class 1A, member 2): (TS28, northern) PMID:17121831; (TS22, RNA in situ) PMID:14681479
- Man1c1: (TS28, northern) PMID:17121831
- Man2b1: (TS22, RNA in situ) PMID:14681479
- Mansc1: (TS22, RNA in situ) PMID:14681479
- Maoa: (TS22, RNA in situ) PMID:14681479
- Maob (monoamine oxidase B): (TS26, RNA in situ) PMID:12900932
- Map2k2: (TS22, RNA in situ) PMID:14681479
- Map2k3: (TS22, RNA in situ) PMID:14681479
- Map2k4: (TS22, RNA in situ) PMID:14681479
- Map2k6: (TS28, RT-PCR); (TS22, RNA in situ) PMID:14681479
- Map2k7: (TS22, RNA in situ) PMID:9405446; (TS22, RNA in situ) PMID:9876179; 2 more
- Map3k1: (TS28, RT-PCR)
- Map3k12 (mitogen-activated protein kinase kinase kinase 12): (TS22, RNA in situ) PMID:14681479; (TS25, RNA in situ) PMID:9010475
- Map3k14: (TS22, RNA in situ) PMID:14681479
- Map3k2: (TS22, RNA in situ) PMID:14681479
- Map3k5: (TS22, RNA in situ) PMID:14681479
- Map3k7: (TS28, knock-in reporter) PMID:24194600
- Map3k7cl: (TS28, RT-PCR) PMID:12466854; (TS22, RNA in situ) PMID:14681479
- Map3k8: (TS28, knock-in reporter) PMID:24194600
- Map4k2: (TS28, RT-PCR)
- Map4k3: (TS22, RNA in situ) PMID:14681479
- Map7: (TS26, RNA in situ) PMID:9745708; (TS24, RNA in situ) PMID:9745708; 2 more
- Mapk1: (TS22, RNA in situ) PMID:14681479; (TS28, RT-PCR); 1 more
- Mapk3: (TS28, RT-PCR); (TS28, western) PMID:23123965
- Mapk6: (TS28, northern) PMID:10657254; (TS22, RNA in situ) PMID:14681479
- Mapk8: (TS23, RNA in situ) PMID:21267068
- Mapk8ip2: (TS22, RNA in situ) PMID:14681479
- Mapkapk2: (TS28, knock-in reporter) PMID:24194600; (TS28, RT-PCR)
- Mapkbp1: (TS28, knock-in reporter) PMID:24194600; (TS22, RNA in situ) PMID:14681479
- Mapre1: (TS28, RT-PCR)
- Marchf3: (TS28, knock-in reporter) PMID:24194600
- Marcksl1: (TS22, RNA in situ) PMID:14681479
- Mars1: (TS22, RNA in situ) PMID:14681479
- Mars2 (methionine-tRNA synthetase 2 (mitochondrial)): (TS28, knock-in reporter) PMID:24194600
- Marveld2: (TS28, knock-in reporter) PMID:24194600
- Masp1: (TS28, knock-in reporter) PMID:24194600
- Mast3: (TS28, knock-in reporter) PMID:24194600
- Mau2: (TS22, RNA in situ) PMID:14681479
- Max: (TS27, RT-PCR) PMID:10229200; (TS28, RT-PCR) PMID:10229200
- Maz: (TS22, RNA in situ) PMID:14681479
- Mbd6: (TS28, knock-in reporter) PMID:24194600
- Mbnl1: (TS24, RNA in situ) PMID:12915312
- Mbnl2: (TS24, RNA in situ) PMID:12915312
- Mboat7: (TS28, knock-in reporter) PMID:24194600
- Mc1r: (TS28, RT-PCR) PMID:18057101; (TS27, RT-PCR) PMID:18057101
- Mc5r: (TS28, RT-PCR) PMID:21628453
- Mcam: (TS28, knock-in reporter) PMID:24194600
- Mccc1: (TS22, RNA in situ) PMID:14681479
- Mcl1: (TS28, RT-PCR)
- Mcm10: (TS28, RT-PCR) PMID:21693137
- Mcm3ap: (TS28, RT-PCR) PMID:12466854; (TS22, RNA in situ) PMID:12466854
- Mcm5: (TS22, RNA in situ) PMID:14681479
- Mcm7: (TS28, RT-PCR); (TS22, RNA in situ) PMID:14681479
- Mcrs1: (TS28, knock-in reporter) PMID:24194600
- Mdh1: (TS22, RNA in situ) PMID:14681479
- Mdh2: (TS22, RNA in situ) PMID:14681479
- Mdk: (TS22, RNA in situ) PMID:14681479
- Mdm2: (TS28, RT-PCR); (TS28, RT-PCR) PMID:8660994
- Mdp1: (TS28, knock-in reporter) PMID:24194600
- Me2: (TS22, RNA in situ) PMID:14681479
- Me3: (TS22, RNA in situ) PMID:14681479
- Mea1: (TS28, RT-PCR)
- Mecom: (TS22, RNA in situ) PMID:14681479
- Mecp2: (TS24, RNA in situ) PMID:15780747; (TS20, RNA in situ) PMID:15780747; 2 more
- Med11 (mediator complex subunit 11): (TS28, knock-in reporter) PMID:24194600
- Med14: (TS22, RNA in situ) PMID:14681479
- Mef2c: (TS22, RNA in situ) PMID:14681479
- Meg3: (TS20, RNA in situ) PMID:9626496
- Megf9: (TS28, RT-PCR) PMID:16981854
- Meis2 (Meis homeobox 2): (TS22, RNA in situ) PMID:14681479
- Melk: (TS22, RNA in situ) PMID:14681479
- Meltf: (TS28, RT-PCR) PMID:15716025
- Memo1: (TS22, RNA in situ) PMID:12466854; (TS22, RNA in situ) PMID:14681479
- Mepce: (TS28, knock-in reporter) PMID:24194600
- Mest: (TS25, RT-PCR) PMID:9601990
- Metrn (meteorin, glial cell differentiation regulator): (TS28, northern) PMID:15085178
- Mettl16: (TS28, knock-in reporter) PMID:24194600
- Mettl21c: (TS28, knock-in reporter) PMID:24194600
- Mettl22: (TS28, knock-in reporter) PMID:24194600
- Mettl28: (TS28, knock-in reporter) PMID:24194600
- Mex3b (mex3 RNA binding family member B): (TS28, knock-in reporter) PMID:24194600
- Mfge8: (TS28, RT-PCR) PMID:15951990
- Mfng: (TS22, RNA in situ) PMID:14681479
- Mfsd2a: (TS28, knock-in reporter) PMID:24194600
- Mfsd8: (TS28, knock-in reporter) PMID:24194600
- Mgat2 (mannoside acetylglucosaminyltransferase 2): (TS22, RNA in situ) PMID:14681479
- Mgat4a: (TS22, RNA in situ) PMID:14681479
- Mgp: (TS22, RNA in situ) PMID:14681479
- Mgrn1: (TS28, RT-PCR) PMID:18057101; (TS27, RT-PCR) PMID:18057101
- Mgst1: (TS22, RNA in situ) PMID:14681479
- Mib1: (TS28, northern) PMID:16061358
- Micos13: (TS28, knock-in reporter) PMID:24194600
- Mid1ip1: (TS28, knock-in reporter) PMID:24194600
- Mid2: (TS22, RNA in situ) PMID:14681479
- Mif: (TS22, RNA in situ) PMID:14681479
- Mims2: (TS28, knock-in reporter) PMID:24194600
- Mir17: (TS21, RT-PCR) PMID:21660949; (TS23, RT-PCR) PMID:21660949; 1 more
- Mir18: (TS23, RT-PCR) PMID:21660949; (TS21, RT-PCR) PMID:21660949; 1 more
- Mir19a: (TS21, RT-PCR) PMID:21660949; (TS28, RT-PCR) PMID:21660949; 1 more
- Mir19b-1: (TS21, RT-PCR) PMID:21660949; (TS28, RT-PCR) PMID:21660949; 1 more
- Mir19b-2: (TS28, RT-PCR) PMID:21660949; (TS21, RT-PCR) PMID:21660949; 1 more
- Mir205 (microRNA 205): (TS26, RT-PCR) PMID:24116130; (TS23, knock-in reporter) PMID:24116130; 5 more
- Mir205hg: (TS28, RT-PCR) PMID:30982661
- Mir20a: (TS21, RT-PCR) PMID:21660949; (TS23, RT-PCR) PMID:21660949; 1 more
- Mir26b: (TS28, RT-PCR) PMID:30982661
- Mir3099: (TS28, RT-PCR) PMID:21466694
- Mir344b: (TS28, RT-PCR) PMID:27034842
- Mir344c: (TS28, RT-PCR) PMID:27034842
- Mir34a: (TS22, RT-PCR) PMID:20090763
- Mir34c: (TS22, RT-PCR) PMID:20090763
- Mir9-2hg: (TS22, RNA in situ) PMID:14681479
- Mir92-1: (TS21, RT-PCR) PMID:21660949; (TS23, RT-PCR) PMID:21660949; 1 more
- Mirg: (TS28, northern) PMID:19194500
- Mis18a: (TS28, RT-PCR) PMID:12466854
- Mitf (melanogenesis associated transcription factor): (TS28, northern) PMID:8343963; (TS28, RT-PCR)
- Mki67: (TS24, immunohistochemistry) PMID:29321668; (TS20, immunohistochemistry) PMID:18039967; 4 more
- Mknk1: (TS22, RNA in situ) PMID:14681479
- Mlh1: (TS28, knock-in reporter) PMID:24194600
- Mlkl: (TS28, western) PMID:37576598; (TS27, immunohistochemistry) PMID:37576598; 1 more
- Mlph: (TS28, northern) PMID:11504925
- Mlx: (TS28, knock-in reporter) PMID:24194600
- Mmp13: (TS28, RT-PCR) PMID:28068897
- Mmp17: (TS28, RT-PCR); (TS28, knock-in reporter)
- Mmp21: (TS28, RT-PCR) PMID:14691307; (TS24, immunohistochemistry) PMID:14691307
- Mmp28: (TS23, immunohistochemistry) PMID:17823957; (TS24, immunohistochemistry) PMID:17823957
- Mmp7: (TS28, RT-PCR) PMID:7579699
- Mmp9: (TS21, RT-PCR) PMID:28068897; (TS28, RT-PCR) PMID:28068897; 1 more
- Mmrn1: (TS28, RT-PCR) PMID:14996434
- Mmrn2: (TS28, RT-PCR) PMID:14996434
- Mnat1: (TS28, RT-PCR)
- Mns1: (TS28, RT-PCR)
- Mob2: (TS28, knock-in reporter) PMID:24194600
- Mocs2: (TS28, RT-PCR) PMID:27138983; (TS28, western) PMID:27138983
- Morc3: (TS28, RT-PCR) PMID:12466854; (TS22, RNA in situ) PMID:12466854
- Morf4l1: (TS24, western) PMID:15798182; (TS26, western) PMID:15798182
- Moxd1: (TS28, knock-in reporter) PMID:24194600
- Mpo: (TS22, RNA in situ) PMID:14681479
- Mpzl1: (TS28, knock-in reporter) PMID:24194600
- Mpzl2 (myelin protein zero-like 2): (TS22, RNA in situ) PMID:9585423; (TS28, knock-in reporter) PMID:24194600; 1 more
- Mreg: (TS28, northern) PMID:15550542
- Mrgprd: (TS28, knock-in reporter) PMID:24194600
- Mrm3: (TS28, knock-in reporter) PMID:24194600
- Mrpl18: (TS28, knock-in reporter) PMID:24194600
- Mrpl22: (TS28, knock-in reporter) PMID:24194600
- Mrpl39: (TS28, RT-PCR) PMID:12466854
- Mrpl47: (TS28, knock-in reporter) PMID:24194600
- Mrpl51: (TS28, knock-in reporter) PMID:24194600
- Mrpl58: (TS28, knock-in reporter) PMID:24194600
- Mrps18c: (TS28, knock-in reporter) PMID:24194600
- Mrps25: (TS28, knock-in reporter) PMID:24194600
- Mrps6: (TS28, RT-PCR) PMID:12466854
- Ms4a2: (TS25, RT-PCR) PMID:7515715; (TS24, RT-PCR) PMID:8562971; 5 more
- Msto1: (TS22, RNA in situ) PMID:14681479
- Msx1: (TS28, knock-in reporter) PMID:24194600; (TS28, RT-PCR) PMID:23123965
- Msx2: (TS28, RT-PCR) PMID:19470461; (TS28, RT-PCR) PMID:23123965; 3 more
- mt-Atp6: (TS22, RNA in situ) PMID:14681479
- mt-Co3: (TS22, RNA in situ) PMID:14681479
- mt-Nd3: (TS28, RT-PCR)
- Mtap (methylthioadenosine phosphorylase): (TS22, RNA in situ) PMID:14681479
- Mtch2: (TS28, knock-in reporter) PMID:24194600
- Mtcl3: (TS22, RNA in situ) PMID:14681479
- Mtcp1 (mature T cell proliferation 1): (TS28, RT-PCR)
- Mtf1: (TS28, knock-in reporter) PMID:24194600
- Mtf2 (metal response element binding transcription factor 2): (TS28, northern) PMID:17266133
- Mthfd1: (TS22, RNA in situ) PMID:14681479
- Mthfd2: (TS22, RNA in situ) PMID:14681479
- Mthfs: (TS22, RNA in situ) PMID:14681479
- Mthfsl: (TS22, RNA in situ) PMID:14681479
- Mtmr1: (TS28, RT-PCR)
- Mtmr2: (TS28, RT-PCR)
- Mtmr3: (TS28, knock-in reporter) PMID:24194600
- Mtpn: (TS22, RNA in situ) PMID:14681479
- Mtr (5-methyltetrahydrofolate-homocysteine methyltransferase): (TS22, RNA in situ) PMID:14681479
- Muc16: (TS28, RT-PCR) PMID:18637025; (TS23, immunohistochemistry) PMID:18637025
- Mupc: (TS22, RNA in situ) PMID:14681479
- Mvk: (TS22, RNA in situ) PMID:14681479
- Mx2: (TS28, RT-PCR) PMID:12466854
- Mxd1 (MAX dimerization protein 1): (TS22, RNA in situ) PMID:14681479
- Mybbp1a: (TS22, RNA in situ) PMID:14681479
- Mybl2: (TS23, RNA in situ) PMID:8808690
- Myc: (TS28, RT-PCR) PMID:10229200; (TS27, northern) PMID:8657155; 3 more
- Mycl: (TS28, northern) PMID:2470008; (TS27, northern) PMID:2470008
- Mycn: (TS28, northern) PMID:2470008; (TS27, northern) PMID:2470008; 1 more
- Myf5 (myogenic factor 5): (TS28, RT-PCR)
- Myh11: (TS28, RT-PCR)
- Myl4: (TS28, RT-PCR)
- Myl6: (TS28, RT-PCR)
- Mylip: (TS22, RNA in situ) PMID:14681479; (TS28, knock-in reporter) PMID:24194600
- Myo10: (TS28, northern) PMID:10799329
- Myorg: (TS28, knock-in reporter) PMID:24194600
- N4bp3: (TS28, knock-in reporter) PMID:24194600
- Naa15: (TS28, northern) PMID:11297529
- Naip1: (TS28, RT-PCR)
- Nampt: (TS28, knock-in reporter) PMID:24194600
- Nanog: (TS28, RT-PCR) PMID:15108323
- Nans: (TS23, RNA in situ) PMID:21267068
- Nars1: (TS22, RNA in situ) PMID:14681479
- Nat2: (TS20, knock-in reporter) PMID:12815365
- Nat8l: (TS28, RT-PCR) PMID:21454531
- Nbr1: (TS28, knock-in reporter) PMID:24194600
- Ncald: (TS28, knock-in reporter) PMID:24194600
- Ncam1: (TS28, western) PMID:23090063
- Ncam2: (TS28, RT-PCR) PMID:12466854; (TS22, RNA in situ) PMID:14681479; 1 more
- Ncbp3: (TS28, knock-in reporter) PMID:24194600
- Ncf1: (TS22, RNA in situ) PMID:14681479
- Nckap1: (TS28, RT-PCR) PMID:19015308
- Nckap1l: (TS28, RT-PCR) PMID:19015308
- Ncoa1: (TS28, knock-in reporter) PMID:24194600
- Ncoa2: (TS28, RT-PCR) PMID:19043588; (TS28, northern) PMID:8643509
- Ncoa3: (TS28, knock-in reporter) PMID:24194600
- Ncoa5: (TS28, knock-in reporter) PMID:24194600
- Ncoa6: (TS22, RNA in situ) PMID:14681479
- Ncoa7: (TS28, knock-in reporter) PMID:24194600
- Ndel1: (TS22, RNA in situ) PMID:14681479
- Ndn: (TS22, RNA in situ) PMID:14681479
- Ndrg1: (TS28, knock-in reporter) PMID:24194600
- Ndrg2 (N-myc downstream regulated gene 2): (TS22, RNA in situ) PMID:14681479
- Ndufa1: (TS22, RNA in situ) PMID:14681479
- Ndufa10: (TS22, RNA in situ) PMID:14681479
- Ndufa12: (TS22, RNA in situ) PMID:14681479
- Ndufa6: (TS22, RNA in situ) PMID:14681479
- Ndufa7: (TS22, RNA in situ) PMID:14681479
- Ndufa9: (TS22, RNA in situ) PMID:14681479
- Ndufab1: (TS22, RNA in situ) PMID:14681479
- Ndufb10 (NADH:ubiquinone oxidoreductase subunit B10): (TS22, RNA in situ) PMID:14681479
- Ndufb8: (TS22, RNA in situ) PMID:14681479
- Ndufb9: (TS22, RNA in situ) PMID:14681479
- Ndufs1: (TS22, RNA in situ) PMID:14681479
- Ndufs2: (TS22, RNA in situ) PMID:14681479
- Ndufs3: (TS22, RNA in situ) PMID:14681479
- Ndufv1: (TS28, knock-in reporter) PMID:24194600
- Ndufv2: (TS22, RNA in situ) PMID:14681479
- Ndufv3: (TS22, RNA in situ) PMID:14681479; (TS22, RNA in situ) PMID:12466854; 1 more
- Neat1: (TS28, RNA in situ) PMID:21444682
- Nectin1: (TS23, RNA in situ) PMID:10932188
- Nedd4: (TS28, RT-PCR) PMID:19164599; (TS28, knock-in reporter) PMID:24194600; 3 more
- Nefh: (TS28, RT-PCR); (TS28, immunohistochemistry) PMID:20830809
- Nefl: (TS28, RT-PCR)
- Nefm: (TS24, immunohistochemistry) PMID:33542915
- Negr1: (TS22, RNA in situ) PMID:14681479
- Nek11: (TS28, knock-in reporter) PMID:24194600
- Nek6: (TS22, RNA in situ) PMID:14681479
- Nek7: (TS28, knock-in reporter) PMID:24194600; (TS22, RNA in situ) PMID:14681479
- Nemf: (TS28, knock-in reporter) PMID:24194600
- Neo1: (TS22, RNA in situ) PMID:14681479
- Nes: (TS20, immunohistochemistry) PMID:18729210
- Neurod1: (TS22, RNA in situ) PMID:14681479; (TS22, RNA in situ) PMID:17953485
- Neurod6: (TS22, RNA in situ) PMID:14681479; (TS22, RNA in situ) PMID:17953485
- Neurog1: (TS22, RNA in situ) PMID:17953485
- Neurog2: (TS22, RNA in situ) PMID:14681479; (TS22, RNA in situ) PMID:17953485
- Neurog3: (TS22, RNA in situ) PMID:14681479
- Nf1: (TS28, RT-PCR)
- Nf2: (TS22, RNA in situ) PMID:14681479
- Nfat5: (TS28, knock-in reporter) PMID:24194600
- Nfatc4: (TS28, knock-in reporter) PMID:24194600; (TS23, RNA in situ) PMID:21267068
- Nfe2l2: (TS22, RNA in situ) PMID:14681479; (TS26, RT-PCR) PMID:29044125
- Nfia: (TS24, RNA in situ) PMID:9056636; (TS22, RNA in situ) PMID:14681479; 1 more
- Nfib: (TS24, RNA in situ) PMID:9056636
- Nfic: (TS24, RNA in situ) PMID:9056636
- Nfil3 (nuclear factor, interleukin 3, regulated): (TS28, knock-in reporter) PMID:24194600
- Nfix: (TS22, RT-PCR) PMID:19494835; (TS24, RT-PCR) PMID:19494835; 3 more
- Nfkb1: (TS28, RT-PCR) PMID:23123965
- Nfkbia: (TS26, RT-PCR) PMID:25209981
- Nfrkb: (TS22, RNA in situ) PMID:14681479
- Nfs1: (TS22, RNA in situ) PMID:14681479
- Nfx1: (TS28, RT-PCR) PMID:12047746
- Ngf (nerve growth factor): (TS28, RT-PCR); (TS21, northern) PMID:2133552
- Ngfr: (TS22, RNA in situ) PMID:14681479
- Nherf1 (NHERF family PDZ scaffold protein 1): (TS23, RNA in situ) PMID:21267068
- Nhlh1: (TS26, knock-in reporter) PMID:17004922
- Nhsl1: (TS28, knock-in reporter) PMID:24194600
- Nid1: (TS22, immunohistochemistry) PMID:17596926; (TS25, immunohistochemistry) PMID:14530295; 2 more
- Nid2: (TS25, immunohistochemistry) PMID:14530295; (TS28, knock-in reporter) PMID:24194600
- Nin: (TS28, knock-in reporter) PMID:24194600
- Nipal3: (TS28, northern) PMID:19738379
- Nipbl: (TS22, RNA in situ) PMID:14681479
- Nisch: (TS28, knock-in reporter) PMID:24194600
- Nkain4: (TS22, RNA in situ) PMID:14681479
- Nkd1: (TS23, RNA in situ) PMID:21267068; (TS28, northern) PMID:15546883
- Nkd2: (TS23, RNA in situ) PMID:21267068; (TS28, northern) PMID:15546883
- Nkx2-1 (NK2 homeobox 1): (TS22, RNA in situ) PMID:14681479
- Nkx2-3: (TS22, RT-PCR) PMID:30089653
- Nkx2-4: (TS22, RNA in situ) PMID:14681479
- Nkx3-2: (TS22, RNA in situ) PMID:14681479
- Nme1 (NME/NM23 nucleoside diphosphate kinase 1): (TS22, RNA in situ) PMID:14681479
- Nme2: (TS22, RNA in situ) PMID:14681479
- Nme6: (TS28, knock-in reporter) PMID:24194600
- Nmt1: (TS28, northern) PMID:15753093
- Nmt2: (TS28, northern) PMID:15753093
- Noc2l: (TS28, RT-PCR) PMID:16322561
- Nop10: (TS28, knock-in reporter) PMID:24194600
- Nos1: (TS28, RT-PCR); (TS22, RNA in situ) PMID:14681479
- Nos2: (TS28, RT-PCR)
- Nos3: (TS28, RT-PCR)
- Notch1: (TS28, RT-PCR); (TS23, RNA in situ) PMID:21267068; 1 more
- Notch2: (TS28, RT-PCR)
- Notch3: (TS28, knock-in reporter) PMID:24194600; (TS28, RT-PCR); 1 more
- Notch4: (TS28, RT-PCR)
- Npc1: (TS28, knock-in reporter) PMID:24194600
- Npepps: (TS22, RNA in situ) PMID:14681479
- Npnt (nephronectin): (TS22, RT-PCR) PMID:28345658; (TS21, immunohistochemistry) PMID:11470831
- Npr3: (TS20, RNA in situ) PMID:15196958
- Nptn: (TS28, knock-in reporter) PMID:24194600
- Nqo1: (TS24, RT-PCR) PMID:23237955
- Nr1d1: (TS28, knock-in reporter) PMID:24194600
- Nr1d2: (TS22, RNA in situ) PMID:14681479
- Nr1h3: (TS28, knock-in reporter) PMID:24194600
- Nr2c2 (nuclear receptor subfamily 2, group C, member 2): (TS28, RT-PCR)
- Nr2f2: (TS22, RNA in situ) PMID:14681479; (TS23, RNA in situ) PMID:7626501; 1 more
- Nr2f6: (TS22, RNA in situ) PMID:14681479
- Nr4a2: (TS22, RNA in situ) PMID:14681479
- Nras: (TS28, knock-in reporter) PMID:24194600
- Nrcam: (TS22, RNA in situ) PMID:14681479
- Nrdc (nardilysin convertase): (TS28, RT-PCR) PMID:21574244
- Nrg4: (TS28, RT-PCR) PMID:21628453
- Nrgn: (TS28, RT-PCR) PMID:20693275
- Nrgnos: (TS28, RT-PCR) PMID:20693275
- Nrip1: (TS22, RNA in situ) PMID:14681479
- Nrsn1: (TS28, knock-in reporter) PMID:24194600
- Nrtn: (TS22, RNA in situ) PMID:14681479
- Nsd3: (TS28, knock-in reporter) PMID:24194600
- Nsdhl: (TS22, RNA in situ) PMID:14681479; (TS28, northern) PMID:10369263
- Nsun5: (TS28, knock-in reporter) PMID:24194600
- Nt5c (5',3'-nucleotidase, cytosolic): (TS28, knock-in reporter) PMID:24194600
- Nt5c1a: (TS22, RNA in situ) PMID:14681479
- Nt5c1b: (TS28, knock-in reporter) PMID:24194600
- Nt5c2: (TS22, RNA in situ) PMID:14681479
- Nt5e: (TS22, RNA in situ) PMID:14681479; (TS28, RT-PCR)
- Nt5m (5',3'-nucleotidase, mitochondrial): (TS22, RNA in situ) PMID:14681479
- Ntan1: (TS22, RNA in situ) PMID:14681479; (TS28, RT-PCR)
- Ntaq1: (TS28, knock-in reporter) PMID:24194600
- Ntf3: (TS21, knock-in reporter) PMID:8982156; (TS22, RNA in situ) PMID:14681479
- Ntm: (TS22, RNA in situ) PMID:14681479
- Ntn4: (TS28, knock-in reporter) PMID:24194600
- Ntrk3: (TS22, RNA in situ) PMID:14681479
- Nub1: (TS28, knock-in reporter) PMID:24194600
- Nudc: (TS22, RNA in situ) PMID:14681479
- Nudt14: (TS28, knock-in reporter) PMID:24194600
- Nudt2: (TS22, RNA in situ) PMID:14681479
- Nudt21: (TS22, RNA in situ) PMID:14681479
- Nuf2: (TS22, RNA in situ) PMID:14681479
- Nup62: (TS28, knock-in reporter) PMID:24194600
- Nusap1: (TS28, western) PMID:20807801
- Nutf2: (TS28, knock-in reporter) PMID:24194600
- Nxn: (TS28, northern) PMID:9119370; (TS28, knock-in reporter) PMID:24194600
- Oat: (TS22, RNA in situ) PMID:14681479
- Oaz1: (TS28, RT-PCR)
- Ocln: (TS28, RT-PCR); (TS22, RNA in situ) PMID:14681479
- Odc1: (TS28, knock-in reporter) PMID:24194600; (TS22, RNA in situ) PMID:14681479
- Ofcc1: (TS22, RNA in situ) PMID:19766735
- Ofd1: (TS28, RNA in situ) PMID:11179005
- Oga: (TS28, western) PMID:22314054
- Ogdh: (TS22, RNA in situ) PMID:14681479
- Ogt (O-linked N-acetylglucosamine (GlcNAc) transferase (UDP-N-acetylglucosamine:polypeptide-N-acetylglucosaminyl transferase)): (TS22, RNA in situ) PMID:14681479; (TS28, western) PMID:22314054
- Oip5os1: (TS28, RT-PCR) PMID:29887379
- Olr1: (TS28, RT-PCR) PMID:18474940
- Ooep: (TS22, RNA in situ) PMID:14681479
- Opa1: (TS25, immunohistochemistry) PMID:15161824
- Orai1: (TS28, knock-in reporter) PMID:24194600
- Os9: (TS22, RNA in situ) PMID:14681479
- Ostm1: (TS28, RNA in situ) PMID:12627228
- Otop1: (TS28, RT-PCR) PMID:12651873
- Otp (orthopedia homeobox): (TS22, RNA in situ) PMID:14681479
- Otud4: (TS28, knock-in reporter) PMID:24194600
- Otud6b: (TS28, knock-in reporter) PMID:24194600
- Otulin: (TS28, western) PMID:27523608
- Otx1: (TS22, RNA in situ) PMID:14681479; (TS22, RNA in situ) PMID:17953485
- Otx2: (TS22, RNA in situ) PMID:14681479
- Ovol1: (TS28, knock-in reporter) PMID:24194600; (TS24, northern) PMID:17311813
- Oxct2b: (TS22, RNA in situ) PMID:14681479
- Oxtr: (TS28, knock-in reporter) PMID:24194600
- P2rx4: (TS28, knock-in reporter) PMID:24194600
- P2ry1: (TS28, RT-PCR)
- P2ry13: (TS28, knock-in reporter) PMID:24194600
- P3h1: (TS28, knock-in reporter) PMID:24194600; (TS28, RT-PCR) PMID:19652424
- P3h2: (TS28, RT-PCR) PMID:19652424
- P3h3: (TS28, RT-PCR) PMID:19652424
- P3h4: (TS27, western) PMID:23959653; (TS22, RNA in situ) PMID:14681479
- P4ha1: (TS28, RT-PCR) PMID:41999892; (TS27, RT-PCR) PMID:41999892
- P4ha2: (TS27, RT-PCR) PMID:41999892; (TS28, RT-PCR) PMID:41999892
- P4ha3: (TS27, RT-PCR) PMID:41999892; (TS28, RT-PCR) PMID:41999892
- P4hb: (TS22, RNA in situ) PMID:14681479; (TS28, knock-in reporter) PMID:24194600
- Pafah1b1: (TS22, RNA in situ) PMID:14681479
- Pafah1b2: (TS28, RT-PCR); (TS22, RNA in situ) PMID:14681479
- Pafah1b3: (TS28, RT-PCR)
- Pak1: (TS22, RNA in situ) PMID:14681479
- Pak4 (p21 (RAC1) activated kinase 4): (TS22, RNA in situ) PMID:14681479
- Pald1: (TS22, knock-in reporter) PMID:22354871
- Palld: (TS28, RT-PCR) PMID:18924229
- Pam16: (TS26, immunohistochemistry) PMID:12704206; (TS22, immunohistochemistry) PMID:12704206; 2 more
- Pank1: (TS22, RNA in situ) PMID:14681479
- Pank3: (TS28, knock-in reporter) PMID:24194600
- Pank4 (pantothenate kinase 4): (TS22, RNA in situ) PMID:14681479
- Paox: (TS28, RT-PCR) PMID:12660232
- Papln: (TS28, knock-in reporter) PMID:24194600
- Papola: (TS22, RNA in situ) PMID:14681479
- Papolb: (TS28, knock-in reporter) PMID:24194600
- Paqr7 (progestin and adipoQ receptor family member VII): (TS28, RT-PCR) PMID:21574244; (TS28, knock-in reporter) PMID:24194600
- Pard3: (TS28, knock-in reporter) PMID:24194600
- Parp1: (TS25, immunohistochemistry) PMID:33006225
- Parp16 (poly (ADP-ribose) polymerase family, member 16): (TS28, knock-in reporter) PMID:24194600
- Parp8: (TS28, knock-in reporter) PMID:24194600
- Parpbp (PARP1 binding protein): (TS28, knock-in reporter) PMID:24194600
- Parva: (TS22, RNA in situ) PMID:14681479
- Pate4: (TS28, knock-in reporter) PMID:24194600
- Patz1 (POZ (BTB) and AT hook containing zinc finger 1): (TS22, RNA in situ) PMID:14681479; (TS28, knock-in reporter) PMID:24194600
- Pawr: (TS28, knock-in reporter) PMID:24194600
- Pax3: (TS23, RT-PCR) PMID:16316407; (TS26, RT-PCR) PMID:16316407
- Pax6: (TS22, RNA in situ) PMID:17953485
- Pax7: (TS22, RNA in situ) PMID:14681479; (TS22, RNA in situ) PMID:17953485
- Paxbp1: (TS28, RT-PCR) PMID:12466854; (TS22, RNA in situ) PMID:12466854; 1 more
- Pbk: (TS22, RNA in situ) PMID:14681479
- Pbx1: (TS28, RT-PCR) PMID:11335119
- Pbx2: (TS28, RT-PCR) PMID:11335119
- Pbx3: (TS28, RT-PCR) PMID:11335119
- Pcbp3 (poly(rC) binding protein 3): (TS22, RNA in situ) PMID:14681479; (TS28, RT-PCR) PMID:12466854
- Pccb: (TS28, knock-in reporter) PMID:24194600
- Pcdh17: (TS22, RNA in situ) PMID:14681479
- Pcdh18: (TS28, knock-in reporter) PMID:24194600
- Pcdh19: (TS23, RNA in situ) PMID:16682261
- Pcdh9: (TS22, RNA in situ) PMID:14681479
- Pcdha: (TS22, RNA in situ) PMID:14681479
- Pcdhb22: (TS28, knock-in reporter) PMID:24194600
- Pcdhg: (TS22, RNA in situ) PMID:14681479
- Pcgf1: (TS28, knock-in reporter) PMID:24194600
- Pcgf2: (TS28, knock-in reporter) PMID:24194600
- Pclaf: (TS21, RNA in situ) PMID:16815099
- Pcna: (TS26, immunohistochemistry) PMID:28634819; (TS28, western) PMID:20807801; 2 more
- Pcnt: (TS28, RT-PCR) PMID:12466854
- Pcnx3: (TS28, knock-in reporter) PMID:24194600
- Pcp4: (TS22, RNA in situ) PMID:14681479; (TS28, RT-PCR) PMID:12466854
- Pcp4l1 (Purkinje cell protein 4-like 1): (TS28, knock-in reporter) PMID:24194600
- Pcsk1n: (TS22, RNA in situ) PMID:14681479
- Pcsk5: (TS28, knock-in reporter) PMID:24194600
- Pcsk9: (TS23, RNA in situ) PMID:12552133
- Pcx: (TS28, knock-in reporter) PMID:24194600; (TS22, RNA in situ) PMID:14681479
- Pcyox1: (TS22, RNA in situ) PMID:14681479
- Pcyt1a: (TS22, RNA in situ) PMID:14681479; (TS28, RT-PCR) PMID:12842190
- Pcyt1b: (TS28, RT-PCR) PMID:12842190
- Pcyt2: (TS22, RNA in situ) PMID:14681479
- Pdcd1lg2: (TS28, western) PMID:23090063; (TS28, immunohistochemistry) PMID:23090063; 2 more
- Pde12: (TS28, knock-in reporter) PMID:24194600
- Pde1a: (TS22, RNA in situ) PMID:14681479
- Pde1b: (TS28, RT-PCR)
- Pde1c: (TS28, RT-PCR); (TS22, RNA in situ) PMID:17953485; 1 more
- Pde2a: (TS22, RNA in situ) PMID:14681479
- Pde3a: (TS22, RNA in situ) PMID:14681479
- Pde4a: (TS22, RNA in situ) PMID:14681479
- Pde5a (phosphodiesterase 5A, cGMP-specific): (TS22, RNA in situ) PMID:14681479
- Pde6d: (TS22, RNA in situ) PMID:14681479
- Pde7a: (TS22, RNA in situ) PMID:14681479
- Pde7b: (TS22, RNA in situ) PMID:14681479
- Pde8a (phosphodiesterase 8A): (TS22, RNA in situ) PMID:14681479
- Pde9a: (TS28, RT-PCR) PMID:12466854; (TS22, RNA in situ) PMID:14681479
- Pdgfa: (TS28, RT-PCR); (TS22, RNA in situ) PMID:9142500; 4 more
- Pdgfc: (TS20, RNA in situ) PMID:10960785; (TS24, immunohistochemistry) PMID:11744381
- Pdgfra: (TS28, knock-in reporter) PMID:23499552; (TS20, RNA in situ) PMID:38411929; 2 more
- Pdgfrb: (TS28, immunohistochemistry) PMID:37576598; (TS27, immunohistochemistry) PMID:37576598; 1 more
- Pdha1: (TS22, RNA in situ) PMID:14681479
- Pdhb (pyruvate dehydrogenase (lipoamide) beta): (TS22, RNA in situ) PMID:14681479
- Pdia3 (protein disulfide isomerase associated 3): (TS28, RT-PCR)
- Pdk1 (pyruvate dehydrogenase kinase, isoenzyme 1): (TS28, knock-in reporter) PMID:24194600; (TS22, RNA in situ) PMID:14681479
- Pdk3: (TS22, RNA in situ) PMID:14681479
- Pdk4: (TS28, knock-in reporter) PMID:24194600
- Pdlim1: (TS23, RNA in situ) PMID:21267068
- Pdpn (podoplanin): (TS28, knock-in reporter) PMID:24194600
- Pds5a: (TS22, RNA in situ) PMID:14681479
- Pds5b: (TS22, RNA in situ) PMID:14681479
- Pdss2: (TS28, knock-in reporter) PMID:24194600
- Pdx1: (TS28, RT-PCR)
- Pdxk (pyridoxal (pyridoxine, vitamin B6) kinase): (TS28, RT-PCR) PMID:12466854
- Pdzd8: (TS28, knock-in reporter) PMID:24194600
- Pecam1: (TS20, immunohistochemistry) PMID:27623309; (TS20, immunohistochemistry) PMID:17438136; 4 more
- Peg10: (TS28, RT-PCR) PMID:15716091
- Peg12: (TS23, RNA in situ) PMID:21267068
- Peli1: (TS28, knock-in reporter) PMID:24194600
- Peli2: (TS28, northern) PMID:12370331
- Penk: (TS22, RNA in situ) PMID:14681479; (TS28, RT-PCR)
- Pepd: (TS28, RT-PCR)
- Perp: (TS24, RNA in situ) PMID:15797384; (TS27, immunohistochemistry) PMID:15797384
- Pes1: (TS28, knock-in reporter) PMID:24194600
- Pex14 (peroxisomal biogenesis factor 14): (TS22, RNA in situ) PMID:14681479
- Pex26 (peroxisomal biogenesis factor 26): (TS28, knock-in reporter) PMID:24194600
- Pfas: (TS22, RNA in situ) PMID:14681479
- Pfdn6: (TS28, knock-in reporter) PMID:24194600
- Pfkfb2: (TS22, RNA in situ) PMID:14681479
- Pfkfb4: (TS28, knock-in reporter) PMID:24194600
- Pfkl: (TS22, RNA in situ) PMID:14681479; (TS28, RT-PCR) PMID:12466854
- Pfkm: (TS22, RNA in situ) PMID:14681479
- Pgam1: (TS22, RNA in situ) PMID:14681479
- Pgam2: (TS22, RNA in situ) PMID:14681479
- Pgk1: (TS22, RNA in situ) PMID:14681479
- Pgrmc1: (TS22, RNA in situ) PMID:14681479
- Pgs1: (TS28, knock-in reporter) PMID:24194600
- Phc1 (polyhomeotic 1): (TS22, RNA in situ) PMID:14681479; (TS28, western) PMID:9571155
- Phc3: (TS28, knock-in reporter) PMID:24194600
- Phf14: (TS28, northern) PMID:22730381
- Phf2: (TS22, RNA in situ) PMID:14681479
- Phf6: (TS28, northern) PMID:17698420
- Phgdh: (TS22, RNA in situ) PMID:14681479
- Phkg2: (TS28, knock-in reporter) PMID:24194600
